Disease: mitochondrial complex IV deficiency nuclear type 13
Species: Saccharomyces cerevisiae S288C
Database: Alliance of Genome Resources disease annotations
Description: A COX deficiency, infantile mitochondrial myopathy that has material basis in homozygous or compound heterozygous mutation in the COA6 gene on chromosome 1q42.
Identifier: DOID:0080360
Synonyms: CEMCOX4; COA6-RELATED CONDITION; fatal infantile cardioencephalomyopathy due to cytochrome c oxidase (COX) deficiency-4; fatal infantile cardioencephalomyopathy due to cytochrome c oxidase deficiency 4; MC4DN13
Parent terms: is a COX deficiency, infantile mitochondrial myopathy; is a autosomal recessive disease
Evidence codes: IEA electronic annotation

Associated genes (1):
- COA6 (Coa6p): implicated via orthology, IEA based on COA6 (Hsa)
